sulfate:chloride antiporter activity
Danio rerio, Gene Ontology annotations

Enables the transfer of a solute or solutes from one side of a membrane to the other according to the reaction: chloride(in) + sulfate(out) = chloride(out) + sulfate(in).

Identifier: GO:0160044
Parent terms: is a solute:inorganic anion antiporter activity; is a secondary active sulfate transmembrane transporter activity; is a chloride transmembrane transporter activity
Aspect: molecular function
Evidence codes: IDA direct assay

Genes annotated directly (1):
- slc26a5 (solute carrier family 26 member 5): enables, IDA PMID:17442754
